Cell type: T cell, Spleen
Species: Homo sapiens
Database: CellMarker 2.0
Cell Ontology: CL:0000084
Papers: Single cell analysis of factor VIII-specific T cells in hemophilic mice after treatment with human factor VIII. Thrombosis and haemostasis 2002 (PMID 11858486) | Single-cell RNA sequencing reveals the heterogeneity of liver-resident immune cells in human. Cell discovery 2020 (PMID 32351704)
Tissue: Spleen
Condition: normal

Marker genes (8):
- CCR7 (C-C motif chemokine receptor 7): experiment (PMID 32351704)
- CD3: experiment (PMID 11858486)
- CD3D (CD3 delta subunit of T-cell receptor complex): experiment (PMID 32351704)
- CD4 (CD4 molecule): experiment (PMID 11858486)
- CX3CR1 (C-X3-C motif chemokine receptor 1): experiment (PMID 32351704)
- CXCR3 (C-X-C motif chemokine receptor 3): experiment (PMID 32351704)
- CXCR5 (C-X-C motif chemokine receptor 5): experiment (PMID 32351704)
- CXCR6 (C-X-C motif chemokine receptor 6): experiment (PMID 32351704)
